Organism: Mus musculus
Source: Mouse Genome Informatics, Mammalian Phenotype annotations of single-gene genotypes

Genes whose perturbation gives this phenotype (2):
- Tbx1 (T-box 1): Tbx1<tm1Pa>/Tbx1<tm1Pa> PMID:15385444
- Pax3 (paired box 3): Pax3<Sp>/Pax3<Sp> PMID:16951257

Phenotype: abnormal hypoglossal cord morphology
any structural anomaly of the condensed mesenchymal band formed as migratory myoblasts arising from the myotomes of the occipital somites coalesce beside somite four and extend ventrally as an elongated column; the hypoglossal cord eventually becomes located ventral to the caudal region of the pharynx; most of the myoblasts of the hypoglossal cord remain ventral and shift cranially to form the intrinsic and extrinsic tongue muscles; some of these myoblasts shift dorsally to form the intrinsic laryngeal muscles
Identifier: MP:0030535
Parent terms: is a abnormal myogenesis
